Organism: Homo sapiens
Source: Harmonizome dataset HMDB Metabolites of Enzymes
Set type: metabolite
Association: protein-metabolite associations by manual literature curation
Measurement: association by literature curation

Genes (108):
AGK, AKAP13, ARAF, ARHGAP29, ARHGAP45, ARHGEF2, ARHGEF28, AWAT1, AWAT2, BRAF, CDC42BPA, CDC42BPB, CDC42BPG, CDIPT, CDS1, CDS2, CEL, CHPT1, CIT, DAGLA, DAGLB, DEF8, DGAT1, DGAT2, DGAT2L6,
DGKA, DGKB, DGKD, DGKE, DGKG, DGKH, DGKI, DGKK, DGKQ, GAL3ST1, GMIP, KSR1, KSR2, LIPC, LIPE, LIPF, LIPG, LPL, MOGAT1, MOGAT2, MOGAT3, MYO9B, PCYT1A, PGS1, PITPNM1,
PLCB1, PLCB2, PLCB3, PLCB4, PLCD1, PLCD3, PLCD4, PLCE1, PLCG1, PLCG2, PLCH1, PLCH2, PLCZ1, PLEKHM1, PLEKHM3, PLPP1, PLPP2, PLPP3, PNLIP, PNLIPRP1, PNLIPRP2, PNLIPRP3, PNPLA2, PNPLA3, PNPLA4,
PRKCA, PRKCB, PRKCD, PRKCE, PRKCG, PRKCH, PRKCI, PRKCQ, PRKCZ, PRKD1, PRKD2, PRKD3, RAF1, RAPGEF2, RASGRP1, RASGRP2, RASGRP4, RASSF1, ROCK1, ROCK2, SGMS1, SGMS2, SLC27A1, STAC3, TNS2,
TRPC3, TRPC6, TRPC7, UNC13A, UNC13B, UNC13C, VAV2, VAV3

Set: DG(16:1n7/0:0/18:3n3)
Link: http://www.hmdb.ca/metabolites/HMDB56171
